Organism: Homo sapiens
Source: Gene Ontology annotations
Aspect: biological process
Evidence codes: IBA biological aspect of ancestor

Genes annotated directly (1):
- SLC31A2 (solute carrier family 31 member 2): involved in, IBA

GO term: regulation of copper ion transmembrane transport
Any process that modulates the frequency, rate or extent of copper ion transmembrane transport.
Identifier: GO:1902311
Synonyms: regulation of copper cation transmembrane transport; regulation of copper ion membrane transport
Parent terms: is a regulation of metal ion transport; is a regulation of monoatomic cation transmembrane transport
Regulates: regulates copper ion transmembrane transport
